Regulation of Monocyte Chemotactic Protein-1 Production (GO:0071637)
Homo sapiens, Enrichr library GO Biological Process 2026

Set type: genes annotated to a Gene Ontology biological process
Resource: http://www.geneontology.org/

Genes (11):
- SYK (spleen associated tyrosine kinase)
- TWIST1 (twist family bHLH transcription factor 1)
- C1QTNF3 (C1q and TNF related 3)
- ADIPOQ (adiponectin, C1Q and collagen domain containing)
- OAS3 (2'-5'-oligoadenylate synthetase 3)
- LGALS9 (galectin 9)
- CLEC7A (C-type lectin domain containing 7A)
- IL1B (interleukin 1 beta)
- APOD (apolipoprotein D)
- OAS1 (2'-5'-oligoadenylate synthetase 1)
- GSTP1 (glutathione S-transferase pi 1)
